GWAS Catalog SNP-Phenotype Associations
Organism: Homo sapiens
Source: Harmonizome
SNP-phenotype association p-values curated from published GWAS

CTSS (Fat body mass; The weight of the individual's body fat. (Experimental Factor Ontology, EFO_0005409))
MDGA2, ADAMTS19, ARHGEF18 (Sexual dysfunction (SSRI/SNRI-related))
ADGRD1, FRMD4A, RASGRF1, AKT3 (RR interval (heart rate); disease cluster belonging to disease group cardiovascular (Genetic Association Database))
LOC101928137 (Body mass index and cholesterol (psychopharmacological treatment))
ESF1, LRPPRC (Intelligence (childhood))
SLCO1B1, GLIS3, NTMT2, SLCO1A2, MTUS2, LRMDA (Methotrexate phramacokinetics (acute lymphoblastic leukemia))
ABI2, WDFY4, DNAH5 (Subclinical atherosclerosis traits (other); disease cluster belonging to disease group cardiovascular (Genetic Association Database))
PKHD1, AQP11 (Weight loss (gastric bypass surgery))
LOC728755 (Diabetes related insulin traits; disease cluster belonging to disease group metabolic (Genetic Association Database))
ABO (Serum alkaline phosphatase levels)
EXOC1, ZNF804B (Cervical cancer; A female reproductive organ cancer that is located_in the cervix. (Human Disease Ontology, DOID_4362))
CDH4, SLC5A4 (Cerebrospinal T-tau levels)
PLCE1, CHEK2, MUC1 (Esophageal cancer and gastric cancer)
BCL9, TMEM245 (Schizophrenia (negative symptoms))
TWIST1, TTLL5, LINC02113, ZDHHC22, TMEM163 (Large artery stroke; stroke caused by the blockage of blood flow in one of the large arteries feeding the brain (Experimental Factor Ontology, EFO_0005524))
PHACTR2 (Lung Cancer (DNA repair capacity))
LOC101928280 (Cannabis use (initiation))
ZKSCAN5, ARPC1A, TRIM4 (Dehydroepiandrosterone sulphate levels)
PRIMA1, MTUS2, NEDD4L (Insomnia (caffeine-induced))
APOC1, NECTIN2, DCHS2, ADAMTS9-AS2, SLC28A1 (Alzheimer's disease (age of onset))
FADS1, LOC100506869, LOC102724539, CLVS1 (Plasma omega-6 polyunsaturated fatty acid levels (gamma-linolenic acid))
MAD1L1, SDCCAG8, ITIH1, CSMD1 (Schizophrenia, schizoaffective disorder or bipolar disorder)
GNG2 (Lung cancer (smoking interaction))
EDIL3, PI16, GRM8 (Chemerin levels; A chemerin measurement is a quantification of chemerin typically in serum. Chemerin is an adipokine with important regulatory roles in adipogenesis. In humans, serum total chemerin (i.e. prochemerin plus chemerin) levels are positively associated with body mass index and metabolic syndrome (http://www.ncbi.nlm.nih.gov/pubmed/20363880) (Experimental Factor Ontology, EFO_0004573))
DOCK4, HNF1A, LOC100506403 (C-reactive protein and white blood cell count)
LPA, RNF213 (Lipoprotein-associated phospholipase A2 activity change in response to statin therapy)
EBF1, FTCDNL1, TNFRSF1A (Adverse response to chemotherapy (neutropenia/leucopenia) (all anthracycline-based drugs))
DCLK1, CHEK2, BCAS3, RERE, ARID3A (Vertical cup-disc ratio)
LEPR (Soluble leptin receptor levels; is a quantification of circulating soluble leptin receptor levels, these are inversely associated with diabetes risk factors, including adiposity and insulin resistance, and highly correlated with the expression levels of leptin receptor. (Experimental Factor Ontology, EFO_0004635))
FUT6, FUT2, ABO, FAM3B, AFP, PPIP5K1 (Tumor biomarkers)
